Organism: Homo sapiens
Source: Harmonizome dataset GeneRIF Biological Term Annotations
Set type: biological term
Association: gene-biological term associations from literature-supported statements describing functions of genes
Measurement: association by literature curation

Genes (589):
A2M ABCB1 ABCC1 ACKR3 ACP1 ACTA2 ACVRL1 ADAMTS13 ADCYAP1 ADGRG6 ADIPOQ ADM ADORA1 ADORA2B AFDN AGER AGO1 AGT AGTR1 AHR AHSA1 AIMP1 AKT1 AKT1S1 AKT3
ALOX12 ALOX15 ANG ANGPT1 ANGPT2 ANXA1 ANXA2 APEX1 APLN APOA1 APOB APOE APOH APP AQP1 AQP4 AQP5 AR ARHGAP1 ARNT ATF4 ATM ATP2B4 ATP5IF1 AURKA
AXL BCL10 BCL2 BCL2L1 BDNF BIRC5 BIRC7 BMP2 BMP4 BMP7 BMX BNIP3 BRAF BRCA1 BRCA2 BRCA3 BSG C9 CA9 CAMP CAPN2 CARD10 CASP3 CAV1 CCL2
CCL23 CCN2 CCNA1 CCND1 CCR2 CCR3 CD24 CD34 CD40 CD40LG CD44 CD47 CD55 CD70 CD74 CD82 CDC42 CDH1 CDH5 CDKN1A CDKN1B CDKN2A CFH CGA CGB5
CHGA CHI3L1 CHRDL1 CITED2 CLOCK CLTC CMA1 CNR1 COL18A1 COL1A1 CREB1 CREBBP CRHR2 CRIM1 CRP CRYAA CRYAB CSF1 CSF1R CSF2 CSF3 CSK CSNK2A1 CTNNB1 CTSL
CXCL1 CXCL10 CXCL11 CXCL12 CXCL5 CXCL8 CXCR2 CXCR4 CYP2C9 DAB2 DCBLD2 DDAH2 DLL4 DNMT1 DRD2 DUSP1 E2F1 ECSCR EDN1 EDNRA EDNRB EFNA1 EGF EGFR EGR1
EGR3 EIF2AK4 EIF4E EIF4EBP1 ELAVL1 ELF1 ELN ENG ENPP2 EPAS1 EPHA2 EPO EPOR ERBB2 ERBB3 ERCC3 ESR1 ESRRA ETS1 ETV4 EXOC3L2 F10 F2 F2R F2RL1
F3 F7 FABP3 FAS FASN FDPS FERMT3 FES FGD5 FGF1 FGF2 FGF8 FGFR1 FGFR2 FHL2 FLNB FLT1 FLT3 FLT4 FOS FOSB FOXA2 FOXM1 FOXO3 FRS2
FYN GABPB1 GAS6 GATA1 GDF15 GDNF GH1 GIPC1 GLRX GNMT GPER1 GRK5 GRPR GSK3B GSTM1 GSTT1 HBB HBEGF HDAC1 HDAC2 HDAC4 HDAC5 HDAC7 HDGF HEPACAM
HEY1 HGF HHEX HIF1A HIF3A HIPK2 HMGB1 HMOX1 HORMAD1 HPSE HRAS HRH1 HSPA5 HTRA1 HYAL1 ICAM1 ID1 ID2 IFIH1 IFNAR1 IFNG IGF1 IGF1R IGF2 IGFBP3
IGFBP5 IGFBP7 IGHE IL10 IL13 IL15 IL17A IL17B IL17F IL18 IL1A IL1B IL20 IL23A IL4 IL6 IL6R ILF3 ILK INHBA IQGAP1 IRS1 ITGA4 ITGA5 ITGA6
ITGA9 ITGAL ITGAV ITGB1 ITGB2 ITGB3 ITGB4 ITGB6 JAG2 JAK2 JAK3 JUN JUNB KCNH1 KDR KHDRBS3 KISS1 KIT KITLG KLF2 KLF4 KLK1 KLK3 KMT2A KRAS
KRIT1 KRT20 LAMTOR5 LCN2 LEP LEPQTL1 LGALS1 LGALS3 LGALS8 LIF LIMK1 LIMS1 LMTK2 LORICRIN LOX LPAR1 LPAR2 LPAR3 LPAR4 LPAR5 LPL LRP1 LRP6 LTA LYN
MALT1 MAP2K1 MAP2K2 MAP2K4 MAP3K5 MAP3K6 MAPK1 MAPK11 MAPK13 MAPK14 MAPK3 MAPK8 MAZ MBL2 MCL1 MDK MDM2 MET MIF MIR101-1 MIR126 MIR145 MIR15A MIR16-1 MIR195
MIR20A MIR20B MIR21 MIR27A MIR34A MIR361 MIR378A MIR663A MIR718 MKI67 MMP1 MMP10 MMP13 MMP14 MMP2 MMP3 MMP7 MMP9 MST1R MT1G MT3 MTA1 MTOR MUC1 MUC16
MYC MYCN MYH9 MYO6 NAA10 NAMPT NET1 NEWENTRY NF1 NFATC1 NFATC2 NFE2L2 NFKB1 NFKBIB NGF NKX2-3 NME1 NME2 NODAL NOS2 NOS3 NOTCH1 NOTCH4 NOX1 NOX4
NPPC NR3C2 NRAS NRG1 NRP1 NRP2 NTRK2 NUCLEOLIN OLR1 OPTC OSM P2RX7 P2RY1 P2RY12 PAEP PAIP2 PAPPA PARG PARP1 PCGF2 PCNA PDGFA PDGFB PDGFRA PDGFRB
PECAM1 PF4 PFKFB4 PGF PGR PIGF PIK3CA PIK3CB PIK3CG PIM3 PIN1 PITX2 PLA2G7 PLAU PLAUR PLCB3 PLG PLXNA4 POSTN PPARD PPARG PPARGC1A PRKAA2 PRKAB1 PRKCA
PRKCB PRKD1 PRL PROK1 PROM1 PTEN PTGER2 PTGER3 PTGER4 PTGIS PTGS1 PTGS2 PTH1R PTHLH PTK2 PTK2B PTN PTP4A3 PTPRB PTTG1 RAC1 RAP1A RARRES2 RASA1 RB1
RBL2 RBP2 RCAN1 RCAN3 REL RELA RHOA RICTOR ROBO4 ROCK1 RPL29 RPS6 RPS6KB1 RRM2 RUNX2 S100A1 S100A12 S100A4 SDC1 SELE SELP SEMA3A SEMA3B SEMA3F SEMA4D
SENP1 SERPINA4 SERPINB5 SERPINE1 SERPINF1 SHC1 SHH SLC2A1 SLC2A4 SLC39A4 SMAD2 SMAD3 SMAD4 SNAI1 SOCS1 SOCS3 SOD1 SOD2 SOD3 SOST SP1 SPARC SPP1 SRC SRF
SRPK1 SST STAT1 STAT3 STC1 STK11 STMN1 SULF2 SYK TBXA2R TEK TERF2IP TERT TFAP2A TFF3 TGFB1 TGFB2 TGFBR1 TGFBR2 TGM2 THBD THBS1 THPO THRB TIMP1
TLR2 TLR3 TLR4 TLR8 TM4SF5 TNC TNF TNFRSF11B TNFSF11 TNFSF12 TNFSF13 TNFSF13B TNFSF15 TP53 TP73 TPSAB1 TRIM25 TRPC1 TWIST1 TXN TYMP UCN UQCC1 VASH1 VAV2
VCAM1 VEGFA VEGFB VEGFC VEGFD VHL VLDLR VTN WT1 YY1 ZBTB10 ZFP36 ZKSCAN3 ZNF24

Gene list: vegf
